# adrenal gland

Organism: Mus musculus
Source: TISSUES (Jensen lab), knowledge channel; confidence from 1 to 5
Aspect: BrendaTissueOBO

Either of a pair of complex endocrine organs near the anterior medial border of the kidney consisting of a mesodermal cortex that produces glucocorticoid, mineralocorticoid, and androgenic hormones and an ectodermal medulla that produces epinephrine and norepinephrine.

Genes annotated directly: confidence 4, UniProtKB-RC (9):
Gnb1, Dlk1, Lztfl1, Dync2h1, Fdx1, Pbx1, Pigv, Eif2d, Acd

Further genes annotated to more specific terms (2):
Pcsk5 Tinagl1

Identifier: BTO:0000047
Parent terms: is a endocrine gland; is a viscus
Child terms with annotated genes: adrenal cortex (2)
